GO term: negative regulation of granulocyte differentiation
Species: Mus musculus
Database: Gene Ontology annotations
Description: Any process that stops, prevents, or reduces the frequency, rate or extent of granulocyte differentiation.
Identifier: GO:0030853
Synonyms: down regulation of granulocyte differentiation; down-regulation of granulocyte differentiation; downregulation of granulocyte differentiation
Parent terms: is a negative regulation of myeloid leukocyte differentiation; is a regulation of granulocyte differentiation
Regulates: negatively regulates granulocyte differentiation
Child terms with annotated genes: negative regulation of neutrophil differentiation (2)
Aspect: biological process
Evidence codes: IDA direct assay; IEA electronic annotation; IMP mutant phenotype; ISO sequence orthology; ISS sequence or structural similarity

Genes annotated directly (9):
- Rara (retinoic acid receptor, alpha): involved in, IEA; ISO
- Cul4a (cullin 4A): acts upstream of or within, IDA PMID:12393421
- Runx1 (runt related transcription factor 1): involved in, ISO
- C1qc (complement component 1, q subcomponent, C chain): involved in, IEA; ISO
- Adipoq (adiponectin, C1Q and collagen domain containing): involved in, ISS; IEA; ISO
- Prdm16 (PR domain containing 16): involved in, ISS; ISO
- Zbtb46 (zinc finger and BTB domain containing 46): acts upstream of or within, IMP (negatively regulates granulocyte differentiation) PMID:22615127
- Ceacam1 (CEA cell adhesion molecule 1): involved in, IMP PMID:21029969
- Inpp5d (inositol polyphosphate-5-phosphatase D): acts upstream of or within, IMP PMID:9620849

Further genes annotated to more specific terms (1):
Trib1
